Organism: Macaca mulatta
Source: Gene Ontology annotations
Aspect: biological process
Further genes annotated only to more specific terms: 475
Evidence codes: IEA electronic annotation

Genes annotated directly: involved in, IEA (8):
ATXN2L, EIF4A3, MTREX, NCBP1, NCBP2, NUDT12, RBM8A, USP25

GO term: mRNA metabolic process
The chemical reactions and pathways involving mRNA, messenger RNA, which is responsible for carrying the coded genetic 'message', transcribed from DNA, to sites of protein assembly at the ribosomes.
Identifier: GO:0016071
Synonyms: mRNA metabolism
Parent terms: is a RNA metabolic process
Child terms with annotated genes: mRNA processing (328); mRNA catabolic process (117); histone mRNA metabolic process (17); mRNA transcription (40); mRNA modification (20); mRNA methylguanosine-cap decapping (10)
